Organism: Mus musculus
Source: miEAA, miRTarBase mature

microRNAs (1):
mmu-miR-1a-3p

microRNA set: GTF2B
